PMC4330385-supp Gkv024 nar-03005-x-2014-File010.pdf-105-NUAK1 NUAK1
Homo sapiens, Enrichr library Rummagene kinases

Study: PMC4330385
Set type: gene sets mined from supplementary tables of open-access papers
Resource: https://rummagene.com/

Genes (23):
NUAK1, DDX54, GLTP, FOXN4, TRPV4, SART3, SSH1, HECTD4, MED13L, RBM19, PWP1, ALKBH2, SLC8B1, ATXN2, TMEM263, RFX4, CUX2, RASAL1, HVCN1, RPH3A, CORO1C, GIT2, PHETA1
